Gene set: TG(20:3n6/16:0/20:3n6)
Species: Homo sapiens
Database: Harmonizome dataset HMDB Metabolites of Enzymes
Link: http://www.hmdb.ca/metabolites/HMDB53677
Set type: metabolite
Association: protein-metabolite associations by manual literature curation
Measurement: association by literature curation

Genes (34):
- PNLIPRP2 (pancreatic lipase related protein 2 (gene/pseudogene))
- MTTP (microsomal triglyceride transfer protein)
- MOGAT3 (monoacylglycerol O-acyltransferase 3)
- APOE (apolipoprotein E)
- PNLIPRP1 (pancreatic lipase related protein 1)
- CPT1B (carnitine palmitoyltransferase 1B)
- CPT2 (carnitine palmitoyltransferase 2)
- DGAT2 (diacylglycerol O-acyltransferase 2)
- MOGAT2 (monoacylglycerol O-acyltransferase 2)
- APOA4 (apolipoprotein A4)
- APOB (apolipoprotein B)
- LIPC (lipase C, hepatic type)
- P4HB (prolyl 4-hydroxylase subunit beta)
- LPL (lipoprotein lipase)
- PNPLA4 (patatin like domain 4, phospholipase and triacylglycerol lipase)
- DGAT1 (diacylglycerol O-acyltransferase 1)
- CPT1A (carnitine palmitoyltransferase 1A)
- MOGAT1 (monoacylglycerol O-acyltransferase 1)
- MGLL (monoglyceride lipase)
- PNLIP (pancreatic lipase)
- APOA1 (apolipoprotein A1)
- APOA5 (apolipoprotein A5)
- LIPE (lipase E, hormone sensitive type)
- LIPF (lipase F, gastric type)
- LIPG (lipase G, endothelial type)
- PNPLA3 (patatin like domain 3, 1-acylglycerol-3-phosphate O-acyltransferase)
- CETP (cholesteryl ester transfer protein)
- PLB1 (phospholipase B1)
- APOC3 (apolipoprotein C3)
- SLC27A1 (solute carrier family 27 member 1)
- CEL (carboxyl ester lipase)
- LIPA (lipase A, lysosomal acid type)
- CD36 (CD36 molecule (CD36 blood group))
- CES1 (carboxylesterase 1)
